AZD3463
Homo sapiens, Probes & Drugs

Targets (4):
- ALK (ALK receptor tyrosine kinase): inhibitor; biochemical pActivity 8.0
- EGFR (epidermal growth factor receptor): cellular pActivity 6.88
- ERN1 (endoplasmic reticulum to nucleus signaling 1): biochemical pActivity 6.15
- IGF1R (insulin like growth factor 1 receptor): inhibitor; biochemical pActivity 8.0
